Organism: Mus musculus
Source: Enrichr library MGI Mammalian Phenotype 2017
Set type: genes associated with a phenotype

Genes (25):
Xdh, Agtr2, Six2, Pbx1, Nos3, Bdkrb2, Sall1, Notch2, Ace, Abca1, REN, Nphs2, Tns2, Agt, Aqp11, Col4a4, Kif26b, Ptgs2, Slc3a1, Psap, Kl, Tns1, Hspa4l, Gpc3, Bcl2

Set: MP:0000521 abnormal kidney cortex morphology
